# F-box domain binding

Organism: Macaca mulatta
Source: Gene Ontology annotations
Aspect: molecular function
Evidence codes: IEA electronic annotation

Binding to an F-box domain of a protein.

Genes annotated directly (2):
- STYX (serine/threonine/tyrosine interacting protein): enables, IEA
- PRKN (parkin RBR E3 ubiquitin protein ligase): enables, IEA

Identifier: GO:1990444
Parent terms: is a protein domain specific binding
